abnormal sporulation resulting in formation of ascus with more than four spores
Schizosaccharomyces pombe, PomBase single-locus phenotype annotations

A sporulation phenotype in which asci that contain more than four, and up to eight, spores form following conjugation and subsequent sporulation.

Identifier: FYPO:0003263
Synonyms: abnormal ascospore formation resulting in formation of asci with more than four spores; abnormal sporulation resulting in formation of asci with more than four spores; asci with increased number of spores
Parent terms: is a abnormal sporulation resulting in formation of ascus with more or fewer than four spores

Genes whose perturbation gives this phenotype (8):
- mto1 (gamma tubulin complex linker Mto1): mto1delta (deletion, microscopy) PMID:24196444
- dhc1 (dynein heavy chain, minus-end directed microtubule motor Dhc1): dhc1delta (deletion, microscopy) PMID:11907273
- mug146 (protein mug46): mug146delta (deletion, microscopy) PMID:16303567
- kms1 (protein Kms1): kms1delta (deletion, microscopy) PMID:11907273
- plo1 (Polo kinase Plo1): plo1-sid4C (fusion_or_chimera, Overexpression, microscopy) PMID:22438582
- sde2 (splicing regulator Sde2): sde2delta (deletion, microscopy) PMID:21333630
- mug174 (coilin Mug174): mug174delta (deletion, microscopy) PMID:16303567
- mal3 (microtubule-binding protein Mal3): mal3delta (deletion, microscopy) PMID:24196444
